Compound: PD081526
Species: Homo sapiens
Database: Probes & Drugs

Targets (4):
- CTSB (cathepsin B): biochemical pActivity 4.43
- CTSS (cathepsin S): biochemical pActivity 5.25
- CTSL (cathepsin L): biochemical pActivity 6.44
- CTSK (cathepsin K): biochemical pActivity 8.89
